Organism: Arabidopsis thaliana
Source: Gene Ontology annotations
Aspect: biological process
Evidence codes: IBA biological aspect of ancestor; IEA electronic annotation; IMP mutant phenotype

Genes annotated directly (2):
- CAND1 (cullin-associated and neddylation dissociated): involved in, IEA; IBA
- CUL1 (cullin 1): acts upstream of or within, IMP PMID:15860010

GO term: SCF complex assembly
The aggregation, arrangement and bonding together of a set of components to form the SKP1-Cullin/Cdc53-F-box protein ubiquitin ligase (SCF) complex.
Identifier: GO:0010265
Parent terms: is a protein-containing complex assembly
